mRNA cytidine N-acetyltransferase activity
Saccharomyces cerevisiae S288C, Gene Ontology annotations

Catalysis of the reaction: a cytidine in mRNA + acetyl-CoA + ATP + H2O = ADP + an N(4)-acetylcytidine in mRNA + CoA + H+ + phosphate.

Identifier: GO:0106162
Parent terms: is a N-acetyltransferase activity; is a catalytic activity, acting on a nucleic acid
Aspect: molecular function
Evidence codes: IBA biological aspect of ancestor

Genes annotated directly (1):
- KRE33 (ribosome biosynthesis protein KRE33): enables, IBA
